Gene list: GLUTETHIMIDE
Species: Homo sapiens
Database: Harmonizome dataset DGIdb Drug Targets 2026
Link: https://dgidb.org/results?searchType=drug&searchTerms=GLUTETHIMIDE
Set type: drug
Association: protein-drug associations by data aggregation and curation
Measurement: association by data aggregation

Genes (17):
GABRQ, GABRE, GABRG1, GABRD, GABRB3, GABRB1, GABRG2, GABRP, GABRB2, GABRG3, GABRA4, GABRA6, GABRA3, GABRA5, GABRA2, GABRA1, CYP2D6
